Relations of Homo sapiens NUDT12 in curated interaction databases, through Pathway Commons

NUDT12 interacts with ADD2 (IntAct/BioGRID) [PMID 28514442, 33961781]; AGPS (BioGRID) [PMID 34079125]; AHNAK (IntAct/BioGRID) [PMID 30021884]; APEX1 (BioGRID) [PMID 28986522]; ASXL2 (BioGRID) [PMID 33995658]; BLMH (IntAct/BioGRID) [PMID 25416956, 25910212, 26186194, 28514442, 31515488, 33961781]; CAT (IntAct/BioGRID) [PMID 29568061]; CTNND2 (BioGRID) [PMID 33961781]; DDX39A (BioGRID) [PMID 32393512]; EPS8L1 (BioGRID) [PMID 33961781]; FKBP15 (IntAct/BioGRID) [PMID 26186194, 28514442, 33961781]; HOXA7 (BioGRID) [PMID 33961781]; HSPB8 (IntAct/BioGRID) [PMID 28514442, 32707033, 33961781]; IGFBP4 (BioGRID) [PMID 33961781]; ISCA1 (BioGRID) [PMID 33961781]; KAT6A (BioGRID) [PMID 33995658]; KERA (IntAct/BioGRID) [PMID 28514442, 33961781]; LAMTOR3 (BioGRID) [PMID 35831314]; LNP1 (BioGRID) [PMID 33961781]; LZTR1 (IntAct/BioGRID) [PMID 26186194, 28514442, 33961781]; MZF1 (BioGRID) [PMID 33961781]; NCOA5 (IntAct/BioGRID) [PMID 26186194, 28514442, 33961781]; PDLIM1 (IntAct/BioGRID) [PMID 26186194, 28514442, 33961781]; PRKN (BioGRID) [PMID 35256949]; PRR27 (BioGRID) [PMID 33961781].
NUDT12 interacts with PTP4A1 (IntAct/BioGRID) [PMID 27880917]; RNF123 (BioGRID) [PMID 29676528]; SAA1 (BioGRID) [PMID 33961781]; SIRT2 (IntAct/BioGRID) [PMID 26186194, 28514442, 33961781]; SSBP1 (BioGRID) [PMID 33961781]; TARS2 (BioGRID) [PMID 35831314]; TEK (IntAct/BioGRID) [PMID 35384245]; THRAP3 (BioGRID) [PMID 33961781]; TJP2 (IntAct/BioGRID) [PMID 26186194, 28514442, 33961781]; TRIM67 (BioGRID) [PMID 36215168]; UGGT2 (BioGRID) [PMID 33961781]; VWA8 (IntAct/BioGRID) [PMID 26186194, 28514442, 33961781]; ZNF467 (BioGRID) [PMID 33961781]; ZNF517 (IntAct/BioGRID) [PMID 28514442, 33961781].